# TOB1-AS1

Organism: Homo sapiens
Source: Enrichr library lncHUB lncRNA Co-Expression
Set type: genes whose expression correlates most with the named gene across public RNA-seq samples
Resource: https://amp.pharm.mssm.edu/lnchub/

Genes (100):
- ACBD4 (acyl-CoA binding domain containing 4)
- ALKBH2 (alkB homolog 2, alpha-ketoglutarate dependent dioxygenase)
- ANTKMT (adenine nucleotide translocase lysine methyltransferase)
- ARIH2OS (ARIH2 opposite strand lncRNA)
- ARL16 (ARF like GTPase 16)
- ARL6IP4 (ARF like GTPase 6 interacting protein 4)
- BLOC1S1 (biogenesis of lysosomal organelles complex 1 subunit 1)
- BOLA1 (bolA family member 1)
- C10orf143 (chromosome 10 open reading frame 143)
- C11orf71 (chromosome 11 open reading frame 71)
- C15orf61 (chromosome 15 open reading frame 61)
- C16orf86 (chromosome 16 open reading frame 86)
- C19orf73 (chromosome 19 open reading frame 73)
- CCDC159 (coiled-coil domain containing 159)
- CDPF1 (cysteine rich DPF motif domain containing 1)
- CIAO3 (cytosolic iron-sulfur assembly component 3)
- CNBD2 (cyclic nucleotide binding domain containing 2)
- COMMD4 (COMM domain containing 4)
- COX17 (cytochrome c oxidase copper chaperone COX17)
- CUEDC2 (CUE domain containing 2)
- CUTA (cutA divalent cation tolerance homolog)
- DCXR (dicarbonyl and L-xylulose reductase)
- DGCR6L (DiGeorge syndrome critical region gene 6 like)
- DHPS (deoxyhypusine synthase)
- ECI1 (enoyl-CoA delta isomerase 1)
- ELAC1 (elaC ribonuclease Z 1)
- ELP6 (elongator acetyltransferase complex subunit 6)
- ENDOG (endonuclease G)
- FAM3A (FAM3 metabolism regulating signaling molecule A)
- FMC1 (formation of mitochondrial complex V assembly factor 1)
- GATD3 (glutamine amidotransferase class 1 domain containing 3)
- GATD3B
- HAGH (hydroxyacylglutathione hydrolase)
- HDDC3 (HD domain containing 3)
- HEXIM2 (HEXIM P-TEFb complex subunit 2)
- HINT2 (histidine triad nucleotide binding protein 2)
- HIRIP3 (HIRA interacting protein 3)
- HSD17B3 (hydroxysteroid 17-beta dehydrogenase 3)
- HSD17B8 (hydroxysteroid 17-beta dehydrogenase 8)
- HYPK (huntingtin interacting protein K)
- IDNK (IDNK gluconokinase)
- LAGE3 (L antigen family member 3)
- MBLAC1 (metallo-beta-lactamase domain containing 1)
- MDP1 (magnesium dependent phosphatase 1)
- MEIOSIN (meiosis initiator)
- METTL23 (methyltransferase 23, arginine)
- METTL25B (methyltransferase like 25B)
- MICOS13 (mitochondrial contact site and cristae organizing system subunit 13)
- MMAB (metabolism of cobalamin associated B)
- MPND (MPN domain containing)
- MRPL46 (mitochondrial ribosomal protein L46)
- MRPL53 (mitochondrial ribosomal protein L53)
- MRPL54 (mitochondrial ribosomal protein L54)
- MRPL57 (mitochondrial ribosomal protein L57)
- MRPS11 (mitochondrial ribosomal protein S11)
- MRPS33 (mitochondrial ribosomal protein S33)
- NDUFA2 (NADH:ubiquinone oxidoreductase subunit A2)
- NDUFAF8 (NADH:ubiquinone oxidoreductase complex assembly factor 8)
- NDUFB10 (NADH:ubiquinone oxidoreductase subunit B10)
- NDUFB8 (NADH:ubiquinone oxidoreductase subunit B8)
- NDUFS7 (NADH:ubiquinone oxidoreductase core subunit S7)
- NPRL2 (NPR2 like, GATOR1 complex subunit)
- NSMCE1 (NSE1 component of SMC5/6 complex)
- NUBP2 (NUBP iron-sulfur cluster assembly factor 2, cytosolic)
- NUDT7 (nudix hydrolase 7)
- OXLD1 (oxidoreductase like domain containing 1)
- PARD6A (par-6 family cell polarity regulator alpha)
- PCYT2 (phosphate cytidylyltransferase 2, ethanolamine)
- PET100 (PET100 cytochrome c oxidase chaperone)
- PEX16 (peroxisomal biogenesis factor 16)
- PEX39 (peroxisomal biogenesis factor 39)
- PLAC1 (placenta associated 1)
- PMVK (phosphomevalonate kinase)
- POP5 (POP5 ribonuclease P/MRP subunit)
- PRADC1 (protease associated domain containing 1)
- RMND5B (required for meiotic nuclear division 5 homolog B)
- RNASEH2C (ribonuclease H2 subunit C)
- RPP25L (ribonuclease P/MRP subunit p25 like)
- RSAD1 (radical S-adenosyl methionine domain containing 1)
- SAMD14 (sterile alpha motif domain containing 14)
- SCRN2 (secernin 2)
- SGF29 (SAGA complex associated factor 29)
- SMCP (sperm mitochondria associated cysteine rich protein)
- SMDT1 (single-pass membrane protein with aspartate rich tail 1)
- SMIM11 (small integral membrane protein 11)
- SMIM11B
- SPSB3 (splA/ryanodine receptor domain and SOCS box containing 3)
- STOML1 (stomatin like 1)
- STUB1 (STIP1 homology and U-box containing protein 1)
- SURF1 (SURF1 cytochrome c oxidase assembly factor)
- TEX264 (testis expressed 264, ER-phagy receptor)
- TMEM175 (transmembrane protein 175)
- TMEM186 (transmembrane protein 186)
- TMEM42 (transmembrane protein 42)
- TRPT1 (tRNA phosphotransferase 1)
- TSR3 (TSR3 ribosome maturation factor)
- TUT1 (terminal uridylyl transferase 1, U6 snRNA-specific)
- TZMP1 (transition zone microprotein 1)
- ZCWPW1 (zinc finger CW-type and PWWP domain containing 1)
- ZNF688 (zinc finger protein 688)
